positive regulation of ubiquitin-dependent protein catabolic process
Drosophila melanogaster, Gene Ontology annotations

Any process that activates or increases the frequency, rate or extent of ubiquitin-dependent protein catabolic process.

Identifier: GO:2000060
Parent terms: is a positive regulation of protein catabolic process; is a regulation of ubiquitin-dependent protein catabolic process
Regulates: positively regulates ubiquitin-dependent protein catabolic process
Child terms with annotated genes: positive regulation of proteasomal ubiquitin-dependent protein catabolic process (48)
Aspect: biological process
Evidence codes: IBA biological aspect of ancestor; IDA direct assay; IGI genetic interaction; IMP mutant phenotype

Genes annotated directly (10):
- CG13887 (uncharacterized protein): involved in, IBA
- CG9951 (uncharacterized protein): involved in, IBA
- Fbl6 (F-box and leucine-rich repeat protein 6): involved in, IDA PMID:18426905
- pll (pelle): involved in, IMP PMID:24086459
- rpr (reaper): involved in, IGI with eff PMID:12021769
- sgg (shaggy): involved in, IMP PMID:21628596
- sip3 (septin interacting protein 3): involved in, IGI with ninaE PMID:33137101
- sordd1 (suppression of retinal degeneration disease 1 upon overexpression 1): involved in, IGI with ninaE PMID:33137101
- Tnks (tankyrase): involved in, IMP PMID:27959917
- trbl (tribbles): involved in, IDA PMID:10949024

Further genes annotated to more specific terms (45):
- abo (abnormal oocyte)
- Apc2 (Adenomatous polyposis coli 2)
- Axn (Axin)
- CG12147 (uncharacterized protein)
- CG2577 (uncharacterized protein)
- CG31855 (uncharacterized protein)
- CG4497 (uncharacterized protein)
- CG9962 (uncharacterized protein)
- CkIalpha (Casein kinase Ialpha)
- cort (cortex)
- Cul1 (Cullin 1)
- Cul2 (Cullin 2)
- dco (discs overgrown)
- Dlish (Dachs ligand with SH3s)
- ebi (ebi)
- eIF4A (eukaryotic translation initiation factor 4A)
- EloB (Elongin B)
- EloC (Elongin C)
- ex (expanded)
- fzr (fizzy-related)
- fzr2 (fizzy-related 2)
- fzy (fizzy)
- Kcmf1 (Potassium channel modulatory factor 1)
- muskelin (muskelin)
- phyl (phyllopod)
- PI31 (Proteasome inhibitor 31 kDa)
- Pka-C1 (Protein kinase, cAMP-dependent, catalytic subunit 1)
- poe (purity of essence)
- Pomp (pomp)
- RanBPM (Ran-binding protein M)
- Rnf146 (Ring finger protein 146)
- Roc1a (Regulator of cullins 1a)
- sina (seven in absentia)
- SkpA (SKP1-related A)
- slmb (supernumerary limbs)
- Sou (Souji)
- STUB1 (STIP1 homology and U-box containing protein 1)
- TER94 (Transitional endoplasmic reticulum 94)
- Ubc6 (Ubiquitin conjugating enzyme 6)
- UbcE2H (Ubiquitin conjugating enzyme E2H)
- Ufd1 (Ubiquitin fusion-degradation 1-like)
- Ufd4 (Ubiquitin fusion-degradation 4-like)
- Usp5 (Ubiquitin specific protease 5)
- Vhl (von Hippel-Lindau)
- wds (will die slowly)
